# rdlC iModulon

Organism: Escherichia coli K-12 MG1655
Source: iModulonDB, dataset precise815
Method: independent component analysis of an RNA expression compendium
Expression variance explained: 0.14%

Member genes:
- ldrC (b4423): small toxic polypeptide LdrC [Function unknown]

Regulator: rdlC
Category: Toxin/Antitoxin
Overlap with the known regulon: precision 100%, recall 100%
